GO term: histidine-tRNA ligase activity
Species: Drosophila melanogaster
Database: Gene Ontology annotations
Description: Catalysis of the reaction: ATP + L-histidine + tRNA(His) = AMP + diphosphate + L-histidyl-tRNA(His).
Identifier: GO:0004821
Synonyms: histidyl-tRNA synthetase activity
Parent terms: is a aminoacyl-tRNA ligase activity
Aspect: molecular function
Evidence codes: IBA biological aspect of ancestor; IEA electronic annotation; TAS traceable author statement

Genes annotated directly (1):
- HisRS (Histidyl-tRNA synthetase): enables, TAS PMID:26761199; IEA; IBA
